peroxisome biogenesis disorder 12A
Drosophila melanogaster, Alliance of Genome Resources disease annotations

A Zellweger syndrome that has material basis in homozygous mutation in the PEX19 gene on chromosome 1q23.

Identifier: DOID:0080486
Synonyms: PBD12A; peroxisome biogenesis disorder 12A (Zellweger)
Parent terms: is a peroxisomal biogenesis disorder; is a Zellweger syndrome
Evidence codes: IEA electronic annotation

Associated genes (1):
- Pex19 (Peroxin 19): implicated via orthology, IEA based on PEX19 (Hsa) | implicated, CEA (P{GD11608}unspecified) PMID:35274690
